# Chagas disease

Organism: Homo sapiens
Source: Alliance of Genome Resources disease annotations
Evidence codes: IAGP association of genotype and phenotype; IDA direct assay; IEA electronic annotation; IEP expression pattern

A trypanosomiasis that is a tropical parasitic disease caused by the flagellate protozoan Trypanosoma cruzi, which is transmitted to humans and other mammals by an insect vector, the blood-sucking assassin bugs of the subfamily Triatominae (family Reduviidae), most commonly species belonging to the Triatoma, Rhodnius, and Panstrongylus genera. The symptoms include fever, fatigue, body aches, headache, rash, loss of appetite, diarrhea, vomiting, swelling of the eyelids and myocarditis.

Associated genes (14):
- F2 (coagulation factor II, thrombin): marker, IEP PMID:20699256; IEP PMID:21866301
- CCL18 (C-C motif chemokine ligand 18): marker via orthology, IEA based on Ccl3 (Rno)
- IFNG (interferon gamma): implicated via orthology, IEA based on Ifng (Rno)
- CCL2 (C-C motif chemokine ligand 2): marker via orthology, IEA based on Ccl2 (Rno)
- CCL3 (C-C motif chemokine ligand 3): marker via orthology, IEA based on Ccl3 (Rno)
- CCL3L1 (C-C motif chemokine ligand 3 like 1): marker via orthology, IEA based on Ccl3 (Rno)
- HSPA4 (heat shock protein family A (Hsp70) member 4): implicated, IDA PMID:21801456
- SOAT1 (sterol O-acyltransferase 1): implicated, IAGP PMID:31236660
- HLA-DRB1 (major histocompatibility complex, class II, DR beta 1): implicated, IAGP PMID:19811437
- CCL5 (C-C motif chemokine ligand 5): implicated via orthology, IEA based on Ccl5 (Rno)
- CCL3L3 (C-C motif chemokine ligand 3 like 3): marker via orthology, IEA based on Ccl3 (Rno)
- CHRM2 (cholinergic receptor muscarinic 2): implicated, IDA PMID:9148906
- PRG2 (proteoglycan 2, pro eosinophil major basic protein): marker, IEP PMID:29545200
- VIM (vimentin): marker, IEP PMID:22199233 | marker via orthology, IEA based on Vim (Rno)

Identifier: DOID:12140
Synonyms: American trypanosomiasis; Chagas' disease with digestive system involvement; Chagas' disease with nervous system involvement; Chagas' disease with other organ involvement; South American trypanosomiasis
Parent terms: is a trypanosomiasis
